# familial adenomatous polyposis 1

Organism: Drosophila melanogaster
Source: Alliance of Genome Resources disease annotations
Evidence codes: IEA electronic annotation

A familial adenomatous polyposis that is characterized by predisposition to cancer and that has material basis in heterozygous mutation in the APC gene on chromosome 5q22. Affected individuals usually develop hundreds to thousands of adenomatous polyps of the colon and rectum, a small proportion of which will progress to colorectal carcinoma if not surgically treated.

Associated genes (2):
- Apc2 (Adenomatous polyposis coli 2): implicated, CEA (Apc2<f90>|Apc<Q8>) PMID:22645652; CEA (Apc2<g10>|Apc<Q8>) PMID:26393419; CEA (Apc2<N175K>|Apc<Q8>) PMID:22645652; 1 more | implicated via orthology, IEA based on APC (Hsa)
- Apc (APC-like): implicated, CEA (Apc2<f90>|Apc<Q8>) PMID:22645652; CEA (Apc2<g10>|Apc<Q8>) PMID:26393419; CEA (Apc2<N175K>|Apc<Q8>) PMID:22645652; 2 more | implicated via orthology, IEA based on APC (Hsa)

Identifier: DOID:0080409
Synonyms: adenocarcinoma in adenomatous polyposis coli; FAP1
Parent terms: is a familial adenomatous polyposis; is a autosomal dominant disease
